SIB 1757
Homo sapiens, Probes & Drugs

Targets (10):
- HDAC6 (histone deacetylase 6): biochemical pActivity 6.66
- FTL (ferritin light chain): biochemical pActivity 4.55
- NFO: biochemical pActivity 5.1
- KMT2A (lysine methyltransferase 2A): biochemical pActivity 5.6
- LMNA (lamin A/C): biochemical pActivity 5.08
- NPC1 (NPC intracellular cholesterol transporter 1): biochemical pActivity 4.74
- MAPT (microtubule associated protein tau): biochemical pActivity 4.85
- GRM5 (glutamate metabotropic receptor 5): allosteric modulator; biochemical pActivity 6.2
- SMN1 (survival of motor neuron 1, telomeric): biochemical pActivity 5.03
- RAB9A (RAB9A, member RAS oncogene family): biochemical pActivity 4.69
